# nucleoside metabolic process

Organism: Rattus norvegicus
Source: Gene Ontology annotations
Aspect: biological process
Evidence codes: IEA electronic annotation; ISO sequence orthology

The chemical reactions and pathways involving a nucleoside, a nucleobase linked to either beta-D-ribofuranose (a ribonucleoside) or 2-deoxy-beta-D-ribofuranose, (a deoxyribonucleoside), e.g. adenosine, guanosine, inosine, cytidine, uridine and deoxyadenosine, deoxyguanosine, deoxycytidine and thymidine (= deoxythymidine).

Genes annotated directly (2):
- Nt5c1b (5'-nucleotidase, cytosolic IB): acts upstream of or within, ISO
- Fpgs (folylpolyglutamate synthase): involved in, ISO

Genes annotated directly: involved in, IEA (5):
Upp1, Mtap, Pnp, Dnph1, Upp2

Further genes annotated to more specific terms (46):
- Acp3 (acid phosphatase 3)
- Ada (adenosine deaminase)
- Adi1 (acireductone dioxygenase 1)
- Adk (adenosine kinase)
- Adss1 (adenylosuccinate synthase 1)
- Ahcy (adenosylhomocysteinase)
- Ahcyl1 (adenosylhomocysteinase-like 1)
- Ak1 (adenylate kinase 1)
- Apip (APAF1 interacting protein)
- Apobec1 (apolipoprotein B mRNA editing enzyme catalytic subunit 1)
- Aprt (adenine phosphoribosyl transferase)
- Bloc1s6 (biogenesis of lysosomal organelles complex 1 subunit 6)
- Cad (carbamoyl-phosphate synthetase 2, aspartate transcarbamylase, and dihydroorotase)
- Cda (cytidine deaminase)
- Dck (deoxycytidine kinase)
- Dctd (dCMP deaminase)
- Dera (deoxyribose-phosphate aldolase)
- Dguok (deoxyguanosine kinase)
- Dtymk (deoxythymidylate kinase)
- Enoph1 (enolase-phosphatase 1)
- Enpp4 (ectonucleotide pyrophosphatase/phosphodiesterase 4)
- ENSRNOG00000063861
- Gda (guanine deaminase)
- Gnmt (glycine N-methyltransferase)
- Hprt1 (hypoxanthine phosphoribosyltransferase 1)
- Macrod1 (mono-ADP ribosylhydrolase 1)
- Macrod2 (mono-ADP ribosylhydrolase 2)
- Mri1 (methylthioribose-1-phosphate isomerase 1)
- Mtrr (5-methyltetrahydrofolate-homocysteine methyltransferase reductase)
- Nt5c1a (5'-nucleotidase, cytosolic IA)
- Nt5c2 (5'-nucleotidase, cytosolic II)
- Nt5c3a (5'-nucleotidase, cytosolic IIIA)
- Nt5e (5' nucleotidase, ecto)
- Nudt1 (nudix hydrolase 1)
- Oard1 (O-acyl-ADP-ribose deacylase 1)
- Pgm2 (phosphoglucomutase 2)
- Ptgdr (prostaglandin D2 receptor)
- Ptgdrl1 (prostaglandin D2 receptor-like 1)
- Qng1 (Q-nucleotide N-glycosylase 1)
- Tk1 (thymidine kinase 1)
- Tk2 (thymidine kinase 2)
- Tymp (thymidine phosphorylase)
- Upb1 (beta-ureidopropionase 1)
- Urad (ureidoimidazoline (2-oxo-4-hydroxy-4-carboxy-5-) decarboxylase)
- Urah (urate (5-hydroxyiso-) hydrolase)
- Xdh (xanthine dehydrogenase)

Identifier: GO:0009116
Synonyms: nucleoside metabolism
Parent terms: is a nucleobase-containing small molecule metabolic process; is a carbohydrate derivative metabolic process
Child terms with annotated genes: pyrimidine nucleoside metabolic process (11); ribonucleoside metabolic process (34); 2'-deoxyribonucleoside metabolic process (12); nucleoside biosynthetic process (15); nucleoside catabolic process (13); purine nucleoside metabolic process (37); pyridine nucleoside metabolic process (1)
